Organism: Mus musculus
Source: Alliance of Genome Resources disease annotations
Evidence codes: IEA electronic annotation

Associated genes (3):
- Slc25a31 (solute carrier family 25 (mitochondrial carrier; adenine nucleotide translocator), member 31): implicated via orthology, IEA based on PET9 (Sce)
- Slc25a4 (solute carrier family 25 (mitochondrial carrier, adenine nucleotide translocator), member 4): implicated via orthology, IEA based on PET9 (Sce), SLC25A4 (Hsa)
- Slc25a5 (solute carrier family 25 (mitochondrial carrier, adenine nucleotide translocator), member 5): implicated via orthology, IEA based on PET9 (Sce)

Disease: autosomal dominant progressive external ophthalmoplegia with mitochondrial DNA deletions 2
A chronic progressive external ophthalmoplegia that has material basis in heterozygous mutation in the SLC25A4 gene on chromosome 4q35.1.
Identifier: DOID:0111517
Synonyms: PEOA2; progressive external ophthalmoplegia, autosomal dominant 2
Parent terms: is a autosomal dominant disease; is a chronic progressive external ophthalmoplegia
